ZNF728 (zinc finger protein 728)
Homo sapiens, ChEA3, ARCHS4 co-expression library

Content: the 300 genes whose expression follows the factor's most closely across public RNA-seq samples

Co-expressed genes (300):
ZNF676, ZNF735, KHDC1L, TPRX2, FOXR1, ZNF723, PRAMEF19, PRAMEF18, KHDC1P1, ZNF729, ZSCAN5B, UBTFL3, DUXA, C1DP2, TPRX1, PRAMEF4, PRAMEF15, ZNF208, ZNF679, PRAMEF6, BRDT, PRAMEF5, TRIM60, DPPA3, HNRNPCL3,
PRAMEF22, UBTFL5, PRAMEF25, PRAMEF11, PRAMEF20, DPRX, BECN2, DPPA3P2, TRIM75, LEUTX, ALPG, PRAMEF27, PRAMEF9, ZSCAN4, ZNF280A, DUXB, ZNF98, CYCSP33, ZIM3, C1DP4, PRAMEF17, ARGFX, KLF17, SOX15, ZNF727,
DNAJC15, PRAMEF26, MBD3L2, PDCL3, PRR23B, NLRP2, DNMT3L, TRPC2, TRIM61, DPPA5, DPPA2, NANOGNB, HDGFL1, ZFP42, UBTFL2, HNRNPCL4, KHDC3L, NLRP7, TOPAZ1, SSX4, SSX4B, CCNE1, H1-1, SSU72L3, MESTP3,
NAA11, ZNF486, GIP, HNRNPCL1, FMR1NB, PRSS41, TPTE, FAM151A, ZNF849P, UBTFL1, ZNF534, DEFA11P, MAJIN, SSU72L5, CALB1, PRAMEF33, HNRNPCL2, SNAI1P1, ZNF733P, ZNF429, DAZL, DCAF4L2, RNF17, ALDOC, IL17B,
SSU72L6, PPP4R3C, FGF4, BIK, GATA6, CA8, PCP4, RGL1, GNG13, ABHD12B, KLRG2, PVALB, GDF9, NANOG, SSX2B, ANXA2R, ACTL8, SSX2, PAGE2B, SIAH1, PCP2, HORMAD1, RBM46, ZNF93, TEX15,
CFC1B, ELOBP2, MKRN4P, LARP1B, POTEC, GRID2, ZNF705D, TUBA3D, ZNF257, DEFB122, FOXI3, ZNF99, TET1, OR10A6, ZNF415P1, BEND4, ZNF734P, ZNF560, VN1R87P, OR4K1, KHDC1, PRSS58, ATP1B3P1, ZNF479, CCNB1,
OOEP, H1-6, SMC1B, HAVCR1, TRPC3, VCY, VCY1B, ARL4D, PKD1L3, ZNF209P, SSU72L4, LUZP4, ZNF296, RBPMS2, SSU72L1, AURKC, TRIML1, ATP5PBP7, GINS3, STK31, CUL2, RBMY2NP, SSU72L2, YPEL2, MBD3L5,
SMC3, SLC7A8, CCDC150P1, FKBP6, TDRD1, CYCS, FTHL17, PRDM14, DDX10, TSPY2, U2AF2, ENPP5, TKTL1, TRIML2, FIGLA, CTSLP1, CCDC178, ZP4, WDHD1, KDM4E, OR4T1P, IGHVII-44-2, ZP2, CFAP58, ADAD1,
MPC1L, AKT1, AUNIP, ITPR1, ZIM2, ZNF716, NANOGP8, TLE5, OR56A5, CHMP4B, CCNA1, DDX43, RERGL, SLC1A6, IGLV3-26, TAF13, PTPRR, CABYR, MEIOC, PPP1R9B, NLRP13, APH1A, SDF4, HNRNPUL1, PRAMEF10,
CEP76, DNAJA2, SEPTIN9, GAD2, ZNF626, ZNF675, ZNF90, LRRC8B, PIWIL2, ARHGEF2, CT47B1, CCDC73, OOSP2, REST, NANOGP1, COX7B2, ZNF492, ZNF100, ZNF732, SBNO1, MSN, HYLS1, MTA2, USP28, DDIAS,
VENTXP2, EHBP1L1, PRELID3BP4, BMS1P3, CENPB, DDI2, DNAJC5, INPPL1, MEIKIN, TP53TG3F, MBD3L3, OGFR, ARHGDIA, PRKCSH, FLII, CAPNS1, FXYD4, TJP1, NELFB, SLC35E4, XRCC2, ZNF826P, KHNYN, TMEM98, ATXN7L3,
MYH9, ZNF681, HDGF, ZC3H7B, ERGIC1, MGAT4B, SAP18, RPL10L, ZNF680, OTUD6A, GNAI2, ORC3, TCF24, TPRXL, ZNF695, BNIP3P31, STAT6, FAM162B, TMEM259, ZNF876P, LSM12P1, ZNF850, TLN1, WNK3, HNRNPUL2
